Organism: Rattus norvegicus
Source: Alliance of Genome Resources disease annotations
Evidence codes: IEA electronic annotation

Associated genes (1):
- Lrp1 (LDL receptor related protein 1): implicated via orthology, IEA based on Lrp1 (Mmu)

Disease: omphalocele
A physical disorder characterized by a defect in the development of the abdominal wall muscles, resulting in the intestines, liver and other organs to remain outside of the abdomen in a sac.
Identifier: DOID:0060327
Synonyms: exomphalos; omphalocoele
Parent terms: is a physical disorder; is a Anatomical Pathological Conditions
